microRNA set: SPOPL
Species: Homo sapiens
Database: miEAA, NPInter precursor

microRNAs (4):
hsa-mir-6807, hsa-mir-448, hsa-mir-181c, hsa-mir-181d
